Gene list: Gap junction protein, cysteine-rich domain
Species: Homo sapiens
Database: Harmonizome dataset InterPro Predicted Protein Domain Annotations
Link: https://www.ebi.ac.uk/interpro/entry/IPR019570
Set type: protein domain
Association: protein-protein domain associations by sequence similarity to domain signatures
Measurement: association by computational motif search

Genes (20):
GJA1, GJA10, GJA3, GJA4, GJA5, GJA8, GJA9, GJB1, GJB2, GJB3, GJB4, GJB5, GJB6, GJB7, GJC1, GJC2, GJC3, GJD2, GJD3, GJD4
